# normal polysaccharide level

Organism: Schizosaccharomyces pombe
Source: PomBase single-locus phenotype annotations

A cell phenotype observed in the vegetative growth phase of the life cycle in which the amount of a polysaccharide measured in a cell is normal (i.e. indistinguishable from wild type).

Genes whose perturbation gives this phenotype (1):
- rtn1 (reticulon Rtn1): rtn1+ (wild_type, Overexpression, Substance quantification) PMID:8873452

Further genes annotated to more specific terms (15):
- aah3 (GPI-anchored glycosyl hydrolase family 13 protein)
- mok12 (spore wall alpha-1,3-glucan synthase Mok12)
- ams1 (alpha-mannosidase)
- pck1 (protein kinase C (PKC)-like Pck1)
- mnl1 (alpha mannosidase Mnl1)
- exg2 (glucan glucosidase exg2)
- gda1 (guanosine diphosphatase)
- yam8 (plasma membrane stretch-activated calcium ion channel Yam8)
- bgs1 (primary septum and spore wall linear 1,3-beta-glucan synthase catalytic subunit Bgs1)
- pmr1 (P-type calcium transport ATPase Pmr1)
- mns1 (mannosyl-oligosaccharide 1,2-alpha-mannosidase)
- mok13 (cell wall alpha-1,3-glucan synthase Mok13)
- ags1 (cell wall alpha-1,3-glucan synthase Ags1)
- pck2 (protein kinase C Pck2)
- rho1 (Rho family GTPase Rho1)

Identifier: FYPO:0001077
Synonyms: normal polysaccharide level during vegetative growth
Parent terms: is a normal level of substance in cell during vegetative growth
Child terms with annotated genes: normal beta-glucan level (6); normal galactomannan level (6); normal Man8GlcNAc level (3); normal Man9GlcNAc level (3); normal alpha-glucan level (6)
